# PMC2742312-1479-7364-3-3-221-S3.PDF-25-ARNT ARNT

Organism: Homo sapiens
Source: Enrichr library Rummagene transcription factors
Set type: gene sets mined from supplementary tables of open-access papers
Resource: https://rummagene.com/

Genes (18):
ARNT MLLT11 TUFT1 CGN CDC42SE1 PI4KB POGZ PSMD4 PRUNE1 ANXA9 LYSMD1 CERS2 SCNM1 SNX27 PIP5K1A SETDB1 CELF3 PSMB4

Study: PMC2742312
